# Fracture of radius and ulna

Organism: Homo sapiens
Source: Enrichr library PheWeb 2019
Set type: genes mapped to variants associated with a trait
Resource: http://pheweb.sph.umich.edu/

Genes (25):
- GSTM1 (glutathione S-transferase mu 1)
- BCAR1 (BCAR1 scaffold protein, Cas family member)
- IFNA5 (interferon alpha 5)
- FCN2 (ficolin 2)
- EPS8L3 (EPS8 signaling adaptor L3)
- PCDH11X (protocadherin 11 X-linked)
- NFATC2 (nuclear factor of activated T cells 2)
- THSD4 (thrombospondin type 1 domain containing 4)
- SLC22A16 (solute carrier family 22 member 16)
- FHIT (fragile histidine triad diadenosine triphosphatase)
- UNK (unk zinc finger)
- IGF1R (insulin like growth factor 1 receptor)
- TVP23A (trans-golgi network vesicle protein 23 homolog A)
- NCAM2 (neural cell adhesion molecule 2)
- ONECUT2 (one cut homeobox 2)
- GSTM2 (glutathione S-transferase mu 2)
- SORCS2 (sortilin related VPS10 domain containing receptor 2)
- PLIN3 (perilipin 3)
- GTSCR1 (Gilles de la Tourette syndrome chromosome region, candidate 1)
- RTL1 (retrotransposon Gag like 1)
- AGA (aspartylglucosaminidase)
- GSTM5 (glutathione S-transferase mu 5)
- ZNF275 (zinc finger protein 275)
- KRI1 (KRI1 homolog)
- DKK2 (dickkopf Wnt signaling pathway inhibitor 2)
